LYZL2
Homo sapiens, Enrichr library BioPlex 2017

Set type: proteins that physically interact with the named protein or belong to its complex
Resource: http://bioplex.hms.harvard.edu/

Genes (54):
MGAT5, NPTX1, TXNDC16, SULF1, DNAJB9, OS9, LOXL2, CERCAM, TUBA4A, ADAM9, POGLUT1, FKBP14, ASPH, ZZEF1, GLB1L, HECTD3, LRP11, ENTPD5, CRELD2, NAGLU, NLGN2, VWDE, EDEM1, CNTNAP3, C1QL4,
ITGAV, MANBA, TMTC3, MAN2A1, FKBP7, IGF1R, MAN2A2, COL6A2, GALNT18, PROS1, GALNS, LAMB1, HSPA5, ERO1B, GAS6, MRC2, HSP90B1, B4GALNT4, TMEM67, RSPRY1, LAMB2, CHST10, COL14A1, FSTL1, SELENON,
TTC17, FIGNL1, ARSG, PCYOX1L
